Organism: Homo sapiens
Source: Harmonizome dataset HMDB Metabolites of Enzymes
Set type: metabolite
Association: protein-metabolite associations by manual literature curation
Measurement: association by literature curation

Genes (80):
ACAP1 ASAP1 ATP10A ATP10B ATP10D ATP11A ATP11B ATP11C ATP8A1 ATP8A2 ATP8B1 ATP8B2 ATP8B3 ATP8B4 ATP9A CAVIN2 INPP5D INPPL1 PIGA PIGB PIGC PIGF PIGG PIGH PIGL
PIGM PIGN PIGO PIGQ PIGS PIGT PIGU PIGV PIGW PIGX PIGY PIGZ PIK3C3 PIK3CA PIK3CB PIK3CD PIK3CG PIP4P1 PIP4P2 PISD PITPNA PITPNB PITPNC1 PITPNM1 PITPNM2
PITPNM3 PLA1A PLCB1 PLCB2 PLCB3 PLCB4 PLCD1 PLCD3 PLCD4 PLCE1 PLCG1 PLCG2 PLCH1 PLCH2 PLCXD1 PLCXD2 PLCXD3 PLCZ1 PLEKHA8 PLSCR1 PLSCR2 PLSCR3 PLSCR4 PLSCR5 PLTP
PREX1 PTDSS1 PTDSS2 PTEN TPTE2

Gene set: PIP(18:0/20:4(8Z,11Z,14Z,17Z))
Link: http://www.hmdb.ca/metabolites/HMDB09957
